# Cataract posterior polar 4

Organism: Homo sapiens
Source: Enrichr library Rare Diseases AutoRIF Gene Lists
Set type: genes associated with a disease
Resource: https://amp.pharm.mssm.edu/geneshot/

Genes (15):
ABO, ATR, CAD, CRYAB, CRYBB2, CRYGD, EMD, GJA3, HSF4, KIT, LIM2, OCA2, PITX3, POLE, REN
